absent trophoblast giant cells
Mus musculus (genes given as human orthologs), Harmonizome dataset MPO Gene-Phenotype Associations

missing cells of the extraembryonic cell layer that contribute to the placenta (Mammalian Phenotype Ontology, MP_0001714)

Link: http://www.informatics.jax.org/searches/Phat.cgi?id=MP:0001714
Set type: phenotype
Association: gene-phenotype associations from phenotyping studies of knockout mice
Measurement: association by various assays depending on phenotype

Genes (10):
BIRC5 BRCA1 CDX2 DNM1L EOMES FZR1 RYBP SALL4 SENP2 TEAD4
